GO term: nicotinate transmembrane transporter activity
Species: Homo sapiens
Database: Gene Ontology annotations
Description: Enables the transfer of nicotinate from one side of a membrane to the other.
Identifier: GO:0090416
Parent terms: is a monocarboxylic acid transmembrane transporter activity
Aspect: molecular function
Evidence codes: EXP inferred from experiment; IDA direct assay; IEA electronic annotation

Genes annotated directly (2):
- SLC5A8 (solute carrier family 5 member 8): enables, IEA
- SLC22A13 (solute carrier family 22 member 13): enables, EXP PMID:18411268; IDA PMID:18411268; IDA PMID:35144162
